Compound: BET bromodomain inhibitor 1
Species: Homo sapiens
Database: Probes & Drugs

Targets (5):
- BRD3 (bromodomain containing 3): biochemical pActivity 9.0
- BRDT (bromodomain testis associated): biochemical pActivity 8.68
- EP300 (EP300 lysine acetyltransferase): biochemical pActivity 5.41
- BRD4 (bromodomain containing 4): biochemical pActivity 8.59
- BRD2 (bromodomain containing 2): biochemical pActivity 8.89
